Organism: Homo sapiens
Source: miEAA, miRTarBase mature

microRNAs (20):
- hsa-miR-129-5p
- hsa-miR-146b-3p
- hsa-miR-192-5p
- hsa-miR-215-5p
- hsa-miR-3157-3p
- hsa-miR-3173-5p
- hsa-miR-324-5p
- hsa-miR-339-5p
- hsa-miR-340-5p
- hsa-miR-3672
- hsa-miR-431-5p
- hsa-miR-4524a-3p
- hsa-miR-4797-5p
- hsa-miR-5007-5p
- hsa-miR-6799-3p
- hsa-miR-6864-3p
- hsa-miR-7976
- hsa-miR-8055
- hsa-miR-874-3p
- hsa-miR-924

microRNA set: BIVM
